Organism: Homo sapiens
Source: Harmonizome dataset GeneRIF Biological Term Annotations
Set type: biological term
Association: gene-biological term associations from literature-supported statements describing functions of genes
Measurement: association by literature curation

Genes (982):
PGRMC1, REG3A, LUCAT1, STK38, PPARGC1B, PTK2, EPO, HAS1, APEX2, PDHA1, GABPA, IFNAR1, CASP3, HSD17B2, ECE1, PPIA, MAPK3, IGF1, MT2A, AGT, NOTCH1, TIA1, RPS3, ATOX1, PARK7,
IDH1, PGAM2, SLC25A13, CCL20, HMGB1, PRELID1, CD40, AR, CETP, SIRT4, ATG12, KEAP1, TREM1, CALR, PRKCZ, TBXA2R, TLR4, SLC11A2, SRSF3, PIK3CA, NOX4, TWIST1, RDH12, CTSS, SLC6A6,
IRS2, MGST1, CFTR, HSPA5, TTPA, VASH1, DNM1L, GH1, PARP1, BOLA1, RFC1, RNH1, RIT1, ILK, PIN1, ALDH3B1, CAPN2, CYP2D6, ENDOG, APEX1, GCG, NCF1C, GSR, CBX3, HK1,
CCN4, CYGB, ROMO1, RANBP2, ABRA, CD44, PRDX1, MIR125B1, SLC5A1, ITGB1, STK24, FABP1, CCL2, TRAP1, GSTM2, BSG, TSC2, CCR5, ADRB3, NTHL1, SCP2, TERF2, LYRM4, YBX1, CFH,
RYR1, CYLD, SET, PSMB5, METTL17, XDH, PON1, POLG, BACE1, BCL2L11, CAMK2G, SOCS3, CYP11B1, TWNK, ST6GAL1, SFTPA2, ELP3, ACADVL, SERPINE1, FTMT, STAT5B, APOB, FBXW5, P2RX1, MIR210,
PDGFRB, PSEN1, XPA, MIR200A, GADD45A, ACO2, KLK1, TIPE1, PPARA, BACH1, MYD88, IDH2, RAD18, APOH, TIMP3, MAPT, REST, FBLN5, APTX, ALB, KCNMA1, RAD52, CKB, GSTT1, TARDBP,
ERBB2, NR3C2, GPX4, LIG3, CREB1, EWSR1, LONP1, BMI1, PLCB1, TSPO, SEMA4A, SLC9A1, HEBP2, UNG, IL6, ALOX12, GPX2, NRF1, BPTF, LPA, F2R, RECQL4, TRPM1, ITGB4, RAF1,
TLR9, XPC, CHEK1, SAA1, VCP, NCF1, CHCHD1, CRYAA, TRA2B, CDKN1B, MFF, ABCA4, ATM, MT-ND3, DUSP6, KCNH1, FANCA, BRCA1, TP53, FOXO4, NCF2, TNFRSF1B, PRNP, SLC16A4, AKR1A1,
BCL2L1, TTK, RRAD, AAAS, ELN, SPHK1, SIRT3, TNFRSF1A, RPE65, CAVIN1, RAN, CYBB, MIR27B, FADS1, CST3, IKBKB, PAFAH2, CDKN2B, KDR, NLRP3, ARL6IP5, NIPSNAP2, APP, HBE1, PRDX5,
CYP3A4, VNN1, LRRK2, ENC1, AKT1, TTR, NAT1, PGK1, ITPKC, MMP2, INS, JUN, ALKBH1, TPM1, ICAM1, TXNRD1, PTGS2, OLR1, TOPORS, PDCD10, TH, SMG1, PDE5A, KRAS, JUND,
CYB5R3, CD38, ISCU, MAPK11, G6PD, HNF4A, CALCA, PECAM1, CYP2A6, H2AX, PRKAA2, CARHSP1, VEGFA, AGTR1, CACNA1C, IFNAR2, BCR, THRAP3, SUMO2, TAF6, BMP2, NFIC, MC1R, CD36, MAEL,
ESAM, MME, MIR145, ENOX2, HSPA4, CDKN2A, NUP62, NOL3, PPP2R2B, MUTYH, S100A12, SIRT2, GCLM, SLC25A23, PPP1R15A, PSEN2, PRKN, GSTM3, MUC1, MRE11, FTO, NUDT1, KLF9, MUC5AC, ATR,
RXRA, DCN, PPID, PRDX4, PRKCD, EIF2AK2, SLC7A11, SREBF2, EEF2K, FUS, ESRRA, HAS3, SELE, TNFSF11, RCAN1, PRKCI, ANO5, SBDS, MAP2K7, FMO1, CD163, TPP1, DNMT1, IL15RA, TNFRSF10B,
FYN, PLK4, HK2, NQO1, HSF2, NCOA1, UCN3, HK3, SELENON, PTEN, HTN3, S100A6, SIRT1, UCN2, SFTPD, NTF3, NR4A3, PML, UCP3, WNT3A, PRKCA, ELAVL1, OSBP2, TOB1, XPO1,
FOS, GPX1, FANCD2, PTPN6, IL12B, HP, BBC3, RAP1GDS1, FLT1, NFKB1, CAT, CSK, WNT1, LPL, HAX1, MAP3K5, ORM1, TFAM, DCLRE1C, AGER, CHGA, WDR26, GPI, IFNG, ADM2,
GBA1, HIF1A, CHRM2, DEGS1, AHR, MMP3, EIF2AK3, SATB2, MAPK7, DAPK1, EGR1, SESN2, PTAFR, GAB1, GRB2, SNCA, SFN, MIR196A2, SHC1, ADM, CNR1, IL11, IKBKG, CROT, HTATIP2,
PRDX2, PPRC1, EGFR, MPO, BID, KL, SIGMAR1, EDN1, ADAMTS13, TXN2, CDK5, XBP1, LCN2, HLA-DRB1, TIMP1, TIGAR, MFN2, TYRP1, HSPB1, MPV17, ALAD, GFPT2, RASSF1, CYP1A2, STEAP1,
SELENOP, NEIL2, CDH1, EIF2A, HDAC2, LDHA, NEWENTRY, HAMP, APOA4, HTT, XRCC6, TRIM28, CYP1A1, WNK1, RETN, PRKAA1, FGF2, MBD4, ANAPC11, ABL2, MT-TH, SIVA1, CXCL8, AMBP, SERPINF1,
P4HB, KCNH2, ERO1A, DUOX2, CD40LG, GSTP1, MSH3, HBA1, CLIC4, LDLR, MS4A2, SENP1, TLR3, USP28, SPHKAP, IL12A, ADA, FOXA1, TP53I3, BRD2, ABCA1, CETN2, PLAUR, ACTN3, GSTA4,
SLC25A33, SMPD2, ENG, C5, PLCG1, SLC12A2, MPG, IGF2R, EPX, USP2, TOP1, SUMO1, BACH2, GPR132, NOX5, ATXN1, EZR, PALLD, ATP5IF1, DRAM1, SLC4A1, PON3, RIPK1, IL1B, BDNF,
ATG5, EP300, NOX1, ANXA6, NDUFS1, BMP1, CCL21, PLAGL2, GPX3, CACUL1, IFNA1, SMAD3, DHRS2, PLA2G2A, STAR, HDAC3, GLRX2, SFTPA1, TJP1, ALDH3A1, KLF2, PREP, GLO1, NUDT12, OXSR1,
DPP4, LPP, KHDRBS1, COL1A1, TERT, TNFSF10, KLRK1, FOXO1, PPIB, MITF, RPAP1, UBB, REL, IL17A, MAPK14, ETS1, STUB1, TGFB1, SLC25A27, IFI16, WRN, CBR3, BCHE, KCNA5, GSK3B,
ATP5F1A, LAMTOR5, ATP5F1B, EIF4ENIF1, LMNA, HSP90B1, MSRB1, GFER, ABCG2, MEFV, IGF2, CYP2C8, TRAF2, NDUFA1, SLC6A9, TRAF4, ABCC1, PTPN11, CTNNB1, HSPA1A, APOA1, PEPD, REN, KRIT1, ATMIN,
MSN, MTOR, MT3, GAPDH, GCLC, HSPA9, EPOR, DAO, CHUK, CNDP2, MIR92A1, ANGPT2, FOXL2, VDAC1, CXCL14, SERTAD2, FN1, SLC2A12, MIR146A, ZC3H12A, FTH1, MAPK1, APAF1, C1QBP, MCU,
DKK1, PAX3, PLK1, DUSP12, STK35, SLC16A1, HAS2, BECN1, IL15, ROCK2, CCR2, XRCC5, CHRM1, UCHL1, PIAS4, NDRG2, FLCN, IL9, MMACHC, TMEM161A, STK3, CA7, PTPN1, MSRA, MT-TL1,
ROCK1, ACHE, MAPK9, AIMP2, ATF5, COQ10A, NUP98, OGG1, ADCYAP1, PDZK1IP1, A2M, IL23A, KCNB1, FIBP, NOS3, GSTM5, RET, NFE2L2, BRAF, OXR1, CR1, MAFA, PGR, ACE2, F10,
MYCN, OPA1, TGM2, ACACB, CYP27A1, ACE, NGB, IDH3B, HSPB2, FOXO3, IL18, RARA, PDGFA, RELA, VHL, SERPINI1, TK2, MIR144, SEC14L2, RAC1, PINK1, GSTA1, NDUFS4, AKR1B1, CYP2E1,
MSH2, SERPINA1, CLU, CPT1A, RPA1, STAT3, CCN2, TXNIP, PARG, TRPV1, EIF2S1, PTH1R, SPATS2L, NME1, HBEGF, APLN, ME2, TRPM7, BMP4, F3, FOLH1, VCAM1, DDIT3, PDIA3, KPNA1,
CHCHD4, FTL, TOP2A, CRYAB, FXN, CHCHD10, ATP13A2, ALDH1A1, TRPA1, GDNF, LCAT, HSPD1, PKM, TPT1, SDC1, PAEP, MIF, GSTM1, MEF2D, TLR8, MB, MCL1, SHH, POLH, ITPR1,
LACRT, BLVRA, CDX1, WARS1, PRKAB1, BCL2A1, ELK1, NAMPT, HSF1, PPP5C, CAV1, HLA-G, EIF2AK4, NEIL1, UGT1A1, COMT, MSH6, SLC2A4, SQSTM1, GSS, PIAS1, MICU1, CYP1B1, ERGIC2, NXNL1,
SLC2A5, KPNA6, KLHDC10, SLC4A2, SLC13A3, BNIP3, ENPP2, ZNF143, ERCC8, MTRFR, RDX, TNFRSF11B, SLC12A1, EIF4EBP1, APOE, NR1I2, HSPA8, TRIB3, GNB3, ARMS2, PIK3C3, HACE1, TGFB1I1, GLRX, SERPINA12,
NFE2L1, MAOA, MMP9, GCDH, CHRNA4, ABL1, LEP, SDHC, IL1A, ILF3, RAC2, SLC2A1, VSTM1, ERCC6, TGFB2, AOC3, POLB, MMP1, PAN3, SRC, TYMP, PROC, EGLN2, PRDX6, SERPINB5,
CLCN3, PHKA1, LCMT2, ITGAL, ENO1, HMOX2, LMNB1, PRKCB, ARG1, CHI3L1, CASP9, LOXL1, TXNRD2, CX3CL1, MSRB3, BIK, NRN1, MAP2K4, PPARD, DCXR, PTPA, MIR141, DAXX, EPAS1, TMX1,
SCARB1, PRKD1, IAPP, HAO1, ALOX15, BANP, MTHFR, EPHX1, MIR204, MAP1LC3B, BGN, UCP2, SELENOS, MIR23A, BDKRB2, SIGLEC5, MIR205, AIFM1, PON2, NCOA7, NR1D2, ILRUN, PRMT1, ADH1A, PLIN5,
GPX7, BAX, TRPS1, PLA2G7, DUSP1, STAT6, CYBA, SGK1, XIAP, CDC25C, NR0B2, SUMO3, ADAM17, SIRT6, CRP, TNC, HNRNPU, PPP2CA, SECISBP2, PDIA5, SLC25A14, ATXN7, PRDX3, PCNA, PTPRK,
MSX2, CD247, RACK1, CD4, DHCR24, MYC, TBX20, DCT, FAM120A, MAPK8, OCLN, NPTX2, DGKE, IGF2BP2, MYL2, PPP1R12A, EIF1AD, TXN, MAP2K6, HRH1, CREM, POLI, MSR1, SLC1A4, NUP214,
SDHA, NIPSNAP1, ERCC2, FH, SOD3, BRD4, SDHD, HLA-DQA1, S100B, ADIPOQ, SENP3, VOPP1, FLT4, FDXR, UPB1, DLD, TP63, ATF2, TFAP2C, SCN5A, TNF, HOXB13, TDP1, GGT1, FANCG,
SELP, MIR34A, SP1, MAP3K14, BIRC5, TAF15, TRPM2, PTGS1, VWF, CDKN1A, PFKFB3, PPARGC1A, LTA, BAG5, DGKZ, TCEA2, PVALB, SOD2, CP, HMOX1, SMAD2, DUOX1, SESN1, CRYZ, ALDH2,
CTH, POLQ, APOD, CYC1, MSRB2, ATXN3, RNF41, NFKBIA, PPARG, BCL2, LGALS1, ERCC3, ALDH3A2, SIAH1, HYAL2, EGF, GMEB1, NOS2, CD53, ARHGEF6, GFM1, AKR1B10, HBB, ANGPT1, STK4,
SOD1, DUX4L1, IGF1R, HFE, POU2F1, ANP32A, MUC5B

Gene list: oxidative
